Set: axon extension involved in axon guidance (GO:0048846)
Species: Caenorhabditis elegans
Database: WormEnrichr library Coexpression Predicted GO Biological Process 2018
Set type: genes predicted for the term from their co-expression with genes already linked to it

Genes (116):
afd-1 ain-1 ain-2 alg-2 apb-1 C06E1.9 C56E6.2 cbp-1 cdc-25.2 cdt-1 ced-11 ceh-16 ceh-20 ceh-27 cfz-2 cht-1 cnt-2 cogc-8 coh-1 cst-1 cwn-2 cyd-1 cyk-4 dao-5 dlg-1
dpy-22 dpy-26 dpy-27 ebax-1 ekl-4 elof-1 elt-1 emb-30 epc-1 ergi-1 ergi-3 exc-4 exc-9 eya-1 F14B4.1 F54E7.9 gei-4 gldi-4 ham-2 hbl-1 his-72 hlh-14 hlh-2 hmg-1.1 hmg-1.2
hmp-1 hmr-1 hrpa-1 ina-1 jmjd-1.2 kal-1 ldb-1 let-418 let-502 let-526 let-607 lgl-1 lhpp-1 lsy-12 lsy-2 mab-20 maea-1 mbk-2 mec-8 mig-10 mig-13 mig-14 mix-1 mls-2 nhr-25
nono-1 ntl-2.1 pbrm-1 pha-4 pign-1 polg-1 pptr-1 pqn-80 puf-9 rabr-1 rin-1 rsa-2 sax-3 scc-3 sdn-1 set-16 snrp-200 snu-66 sox-2 spat-3 spdl-1 sqst-1 sucl-1 swsn-1 sys-1
syx-16 tam-1 tbx-2 tol-1 tsp-21 unc-5 unc-62 unc-71 unc-84 vab-23 vab-3 vhl-1 wapl-1 wdr-46 wnk-1 xnp-1
